# protein transport to mating projection actin fusion focus

Organism: Candidozyma auris
Source: Gene Ontology annotations
Aspect: biological process
Evidence codes: IEA electronic annotation

A process in which a protein is transported to a location within an actin fusion focus.

Genes annotated directly (1):
- B9J08_000492: acts upstream of or within, IEA

Identifier: GO:1904601
Synonyms: protein localisation in actin fusion focus; protein localisation to actin fusion focus; protein localization in actin fusion focus
Parent terms: is a protein transport; part of cytogamy
